# PD133185

Organism: Homo sapiens
Source: Probes & Drugs

Targets (4):
- ADRA1A (adrenoceptor alpha 1A): biochemical pActivity 6.89
- ADRA1B (adrenoceptor alpha 1B): biochemical pActivity 6.89
- ADRA1D (adrenoceptor alpha 1D): biochemical pActivity 6.89
- HTR1A (5-hydroxytryptamine receptor 1A): biochemical pActivity 10.09; cellular pActivity 7.72
